Organism: Homo sapiens
Source: Harmonizome dataset MW Enzyme Metabolite Associations
Set type: metabolite
Association: protein-metabolite associations from low-throughput or high-throughput metabolomics studies
Measurement: association by data aggregation

Genes (17):
- PFKM (phosphofructokinase, muscle)
- NME2 (NME/NM23 nucleoside diphosphate kinase 2)
- PFKP (phosphofructokinase, platelet)
- ENTPD8 (ectonucleoside triphosphate diphosphohydrolase 8)
- SUCLA2 (succinate-CoA ligase ADP-forming subunit beta)
- CANT1 (calcium activated nucleotidase 1)
- NME1-NME2 (NME1-NME2 readthrough)
- NME4 (NME/NM23 nucleoside diphosphate kinase 4)
- PFKL (phosphofructokinase, liver type)
- PCK2 (phosphoenolpyruvate carboxykinase 2, mitochondrial)
- ENTPD5 (ectonucleoside triphosphate diphosphohydrolase 5)
- PCK1 (phosphoenolpyruvate carboxykinase 1)
- NME6 (NME/NM23 nucleoside diphosphate kinase 6)
- NME1 (NME/NM23 nucleoside diphosphate kinase 1)
- NUDT16 (nudix hydrolase 16)
- SUCLG2 (succinate-CoA ligase GDP-forming subunit beta)
- SUCLG1 (succinate-CoA ligase GDP/ADP-forming subunit alpha)

Gene set: IDP
A purine ribonucleoside 5'-diphosphate having inosine as the nucleobase. (Chemical Entities of Biological Interest Ontology, CHEBI_17808)
Link: https://www.kegg.jp/entry/C00104
